NFYC (nuclear transcription factor Y subunit gamma) (part 1 of 3)
Homo sapiens, TFLink, small- and large-scale evidence

Targets (7875):
CHKB, H2BC9, PTPN13, ZBTB40, TSPAN8, CSTF2T, NUMB, GSTCD, HYAL3, MYO9B, LCLAT1, AADAT, KDM4B, CANX, TMEM45A, CIBAR1, RAB11FIP5, SEC61G, XRCC5, NUDT16L1, TERF1, EPN1, FPGS, SF3B4, TPP1,
RPS23, STARD6, LCMT1, SPMIP4, MAP3K11, PIK3CB, ELOVL1, XPNPEP3, MAD2L1BP, NIPAL1, GRM1, CKLF-CMTM1, GPAM, RLF, LONP1, TM2D2, CBX2, ATF6B, SNX13, ZC3H10, IP6K2, CFDP1, FSIP1, CIAO3, NUB1,
CKLF, NME7, FUBP3, TAOK3, CSKMT, TENT4A, GCDH, ZC3H14, NPIPB2, FLYWCH1, TAF4B, EHD1, ZNF382, HAT1, UXT, TIGD1, DGKI, WHR1, TRAPPC6B, RP2, MNX1, GUSB, TSC22D4, ZNF408, RNGTT,
KAT8, SCAPER, RBX1, FNIP2, RFC1, KYAT3, GCNT2, TTC5, VAPB, LTBP4, INO80B, CCNB2, CLCC1, UAP1, FZD5, CEP89, NLE1, C13orf42, LARP4B, DVL2, MAP4K5, FUCA2, ARHGAP11B, ZNF587, CNP,
ZNF606, RHOB, ERLIN1, MIER1, SH3GL1, FAM86B2, SPIN4, PEX1, CFAP20, DYNLT2, CHPF2, BORCS8, DPP8, KPNA1, NGDN, ALG1, IK, ZNF672, ZNF598, ZNF57, ARL8B, CIART, HSPA5, THBS1, CDS2,
ACTR1B, SNTB1, DNER, ATF7-NPFF, MPHOSPH9, HAUS3, FOSB, NECAP1, PXMP2, TNKS2, CRYBG1, CDC16, PPP1R12C, DYNLL1, KMT2C, CDC73, SNAI1, WHAMM, ATP9B, DCUN1D1, USP48, VLDLR, SLC25A23, TFB2M, HSF1,
HOXC13, UBE2E3, ADAMTS17, KIAA0232, ERLIN2, RBM15B, RNASEH2A, STXBP5L, GALT, CENPQ, ARHGEF9, PKIG, RAB5A, ATP5MF, HSD17B4, SLC35A4, OXNAD1, SGTA, STON2, ATL1, IDH1, TOP3A, ZNF630, CMIP, NDUFB5,
WASHC4, UTP23, RPL17-C18orf32, SCG3, ANKHD1, STYX, PPP1R35, ABAT, ANKRD23, ANKRD49, TBC1D23, NHERF1, NOP58, IFT52, SH3TC1, ETF1, CDC25A, BRCC3, TLE6, PHF5A, WDR75, CASP2, RPS15A, GPR3, BAZ2B,
DNAJB12, METTL13, SUZ12, PSMD11, TRAPPC2B, ZNF354B, TAFA4, HIGD2A, EIF1B, ZNF439, PFDN1, SPACA9, OLFM1, HPCAL1, WDR83OS, COG3, SLC35G1, STAG2, COPS5, TOX3, ERO1B, MRPS18C, NUDT1, PI4K2A, PSD4,
ZNF460, SET, SLC25A5, CTNNB1, NDUFA6, POLR1F, TSC22D1, RPL13, TBC1D22A, ZNF507, TJP3, C1orf105, SEC23A, HM13, AURKAIP1, SLC17A5, HPS4, ZNF502, EFCAB6, PUSL1, GYG2, TEAD4, SLC25A29, HS2ST1, ZNF282,
DNMT3B, SLC39A11, EIF4E, PFN1, BACE1, MON1A, JPT1, PEX39, ATP5F1C, TMEM232, F12, CEP70, ISOC2, TOMM7, FAM221B, SMTN, PIERCE2, UBN1, RNF19A, STOM, CCN2, SRP54, GNAL, STK4, PRPF3,
PHF1, NIFK, SLC24A1, AFMID, RNH1, CLPTM1, KCTD16, ZDHHC17, FCHO1, ZNF394, FANCM, TTC4, OVCA2, VPS33A, PRKDC, WDR12, ZNF436, EAF2, OSBP2, UBE3C, RPL12, CPPED1, IFTAP, LTN1, EFCAB13,
HIBADH, RMI1, LYRM1, SMAP2, WDR6, ZBTB4, NDUFB1, SLC36A1, DDX19A, ABTB2, PARL, FAM161A, TRAP1, WAC, MIA, ERCC6L, FANCA, PIPOX, LTAP1, MORC3, SPATA33, VRK3, TPGS2, CDV3, HARS2,
GLB1L2, SYNE4, FAM114A2, ANXA6, PRICKLE4, ATP6V1E1, NRF1, GPD1L, CD72, CDC20, PRKCE, SCNM1, MTIF3, CHD1, TSPYL2, PGP, RAB3D, RTN4, SQSTM1, HMGB2, TPMT, TPD52L2, HADH, DNMT3A, C1GALT1C1,
FZR1, SENP2, RBM4B, IBTK, UQCC5, SETD4, HERPUD2, ZNF7, TMTC4, TGFBR1, GON4L, CREB3L4, GNL1, C7orf57, SOX14, IFT27, ENHO, NAGK, CD274, CUTA, TANGO6, PSMD3, CWF19L2, TNIP2, EVX1,
SRRM2, HNRNPU, TMED1, BAK1, ZNF235, KLHL6, FOSL1, MRE11, SNX15, POLR1H, C2orf81, HUS1, ZNF680, MYL6, RCOR1, GSR, CUL2, IGBP1, CENPA, TRMT44, SNTG1, IER5L, SEC14L1, MKI67, TYSND1,
SLC71A2, WNK1, TIMMDC1, BLM, PLTP, ERBB2, UBXN6, BICRAL, EDA, TSC2, EXOC2, PARP2, PSMC4, BABAM1, WDR74, FABP5, FRA10AC1, THAP11, RASA1, GK, CUL4A, KDM6A, NSMCE3, MGAT2, CSNK1G1,
KIF15, TCTA, PITPNM1, DBF4B, CARS2, UBTF, PATL2, SKIC3, YWHAB, TNRC18, LSM10, NFXL1, ZGRF1, ATXN7L1, TRMT1, GOLGA7, ETAA1, PCF11, DCAF1, NOL12, KNL1, POLN, IDI1, ANKRD34A, TGFBR3,
ZBTB11, ACO1, THOP1, ZNF781, FAM3C, GRAMD2A, FBXO31, NUDT21, ALDH7A1, CBX7, HAUS2, GOLGA2, IVNS1ABP, MTHFSD, ADCK1, KRTCAP2, ARHGEF19, NRIP1, HNRNPUL2-BSCL2, ATF7IP2, TPGS1, GNL2, CLK3, MT2A, DHFR2,
TNFAIP1, IPMK, HPR, HSF4, CDH24, SP3, NDST2, HID1, OTULINL, NSRP1, SP5, ZNFX1, NAT1, CAPRIN2, ZNF696, SNCAIP, ZNF451, CNN3, MED18, COASY, U2SURP, LIN7B, TRIM27, RHOBTB2, CLP1,
HIKESHI, IP6K1, HNRNPR, KANK1, SMIM20, FRMD3, ZNF34, ESPL1, SNRNP200, ITPRIPL2, SOCS4, ONECUT1, NUP43, FOXQ1, TXNDC9, TAF15, NUP54, RPLP0, HBB, HNRNPA3, TBC1D10B, SKAP2, CDC42, BPGM, IFNLR1,
CSAD, MYG1, RAB26, FAM222A, NHP2, SLC30A1, CDR2L, EMC9, TIMM13, NOC3L, C2orf92, EBNA1BP2, RER1, NATD1, EDEM1, PSMB6, LBR, TNNI3, PCP4, CGB2, GCHFR, ATG4C, TMEM186, TERB2, ATP23,
TCERG1, ETFB, TMEM218, ATP6V0A2, TRUB2, ARL4D, PJA2, GLTP, STARD4, TTC13, PLCXD2, NUP155, MORF4L2, BCAS2, HOOK1, RAB37, ELP4, LZTS1, NDUFB11, PYROXD2, ZNF416, WAPL, LIMK2, NRXN2, DRC12,
MEPCE, TYK2, DHODH, ADCY10, PABPC1, CDIP1, ACAD10, NKD1, MYO1B, FTO, HTT, TMEM165, DOLK, REXO5, TFB1M, SOAT1, ARHGAP29, DNTTIP2, TRMT11, SLC26A2, PLEKHG7, TLK2, ZNF546, DIP2C, MBD4,
GOLGA5, HYOU1, CAPN7, TMPRSS4, FKBP5, FAM168A, SREBF2, PCID2, LRBA, NELFA, ATL2, SCFD2, PSMB3, ANKRD17, MLLT1, RPS5, ZCCHC17, PACRGL, TRAPPC1, MMADHC, NSUN2, NOP56, ATP1A3, TSGA10, MAGEF1,
BAHD1, DDX11, YAE1, DUS1L, UCK2, P4HTM, RPL18, ARAP1, RAD23A, KCTD5, CLCN7, PSMD10, UTP18, STRADB, ARL6IP5, LNPK, CGGBP1, NOC4L, CEP83, FASTK, SAP30BP, EIF3M, ARL2-SNX15, MECP2, MARS1,
PSPC1, COMMD8, KATNAL2, RMND5B, RCCD1, SEPSECS, RAF1, ZNF28, FZD4, NSDHL, KLHL36, NAP1L4, TENM3, ING4, MORC2, SNRPA1, NUP214, WDR24, ZBTB25, PPIA, EFNA4, CLCN6, CYCS, DLG4, IFRD2,
PLK4, APOLD1, GSTO1, AKAP17A, SLC19A1, CLPB, UBE2R2, SSR4, DNAH6, ERCC8, SETD2, RIC8B, SAP30L, GFI1B, SCRIB, ZSWIM3, ZNF621, ZNF687, SEC22B, SATB1, MARCKSL1, RCC1L, CDKN3, OAS1, SLC35G2,
GCLC, NCOR1, FRMD8, ZSCAN21, FAM81A, TRIM52, COMMD2, RHPN1, TPM1, STAU2, MAN1A1, VPS8, HOGA1, ZNF501, FLAD1, MIX23, RNPEP, LIG4, MARCHF3, TRAF2, PMS1, EHHADH, RAD51B, C2orf42, SPEN,
ATP5PO, DDX24, WBP1L, USP19, TRMT2B, NDUFA7, ZNF286A, ZNF585B, ANKRD36, M6PR, HDAC4, PPP1R15B, UFC1, PPFIBP2, YWHAZ, CHCHD3, CDKN2A, ATXN1L, MED25, WDR25, IFT140, AKIRIN2, IPO7, CBX3, MZT1,
STN1, ISM1, WDR53, CCDC116, COPG2, DALRD3, MAPKAPK3, PLGRKT, CNOT2, ZDHHC24, BLOC1S5, DAB1, RRP12, RPP25, PAFAH1B2, RPS6KA1, C2orf69, RAD54B, CEBPZ, WWP1, GPCPD1, PPOX, EPS8L2, RRBP1, THAP5,
PTGER4, ARHGAP40, CD46, ROR1, RABGEF1, TFR2, WDR45, MKS1, PKLR, ZNF274, ARB2A, RAB1B, MON2, TECPR1, PDIA4, LGALS3BP, MLLT3, CFAP263, ILRUN, BUB1, PIGC, PTRH2, MDH1B, ZKSCAN5, GSE1,
UBL5, AXIN2, H1-3, CD82, HERPUD1, USP37, SH3BP5L, COL4A2, COPB2, C19orf48P, CCT6A, MAP1S, PLEKHG2, TNFAIP8, GCSH, MAN1A2, MED13L, PLEKHM3, TAF12, GLYATL1, PRKAB1, ACSL4, MIA-RAB4B, FXR1, LYSMD1,
HNRNPUL1, WDR11, EML2, GTF3C2, DHX29, RPL18A, VTA1, ZNF70, RBIS, OPA3, TSNARE1, CCNG2, ALKBH2, NPAT, MAEA, C14orf119, WASHC5, RPL7L1, ZNF275, KIFBP, ACOT8, FOXO3, ZNF749, NACA, C11orf65,
RMND1, TGFA, EIF2B5, TTC31, TAF2, NPM3, MMD, SP4, DNAAF19, TSLIG1, CFAP43, RTBDN, FAU, CIP2A, IDH3A, ACBD4, TBCE, PPFIA3, PPARD, ZNF280A, CEP290, PCLAF, MARCHF7, NME1, DNAJA1,
FGFR4, CHD9, MYPOP, EXOSC5, TAS2R14, ZNF326, GGA1, ECD, ERC2, SAPCD2, CTSV, ARRDC3, CFLAR, SRGAP1, PRR14, OGA, POLR2H, FLVCR1, MICU2, ISL2, CNBP, HLA-DOA, OMA1, FGD6, AGFG2,
PTDSS2, POP5, SYP, PIMREG, PRKCSH, ZNHIT6, FEM1A, MFAP3L, GTPBP10, ACER2, ADD1, TMEM143, LRP2BP, STK40, DLX1, PANX1, SCAF8, XRRA1, SDHC, UMPS, SCAF11, PPP6R3, SAMTOR, ABCE1, NSD2,
SOX3, PLBD1, SELENOH, ZNF300, FTH1, ZNF511-PRAP1, RNF130, DNAJC2, STIL, UBL7, GRIPAP1, ZSCAN5A, P4HA1, FLNA, DEDD, FUZ, KIF2A, PHF12, C21orf58, RIOK2, FKBP2, RNF214, NUP160, CEP44, ASXL2,
SRSF6, MKRN2, ZC3H7A, C10orf143, DUSP19, KBTBD8, NPRL3, ELOB, BMS1, NME9, ASB1, WDR37, ZNF81, RELL1, GIPC1, TTC33, SNAP47, KLHL12, SLC25A34, IL4I1, CYB561D1, HDAC1, CASP3, SMG7, TTC9C,
MNS1, FADS2, PRXL2B, POLD2, TRIR, CACNB4, NCKAP5L, FAR1, DAXX, SYT11, MIEF2, ZNF197, BTD, SLC25A45, ARHGAP19, UPRT, UNC80, MAST4, TES, CDHR3, CDCA7L, ESR2, FBXL16, PDZD11, C4orf46,
U2AF1, FTSJ1, UBTD1, METAP1D, ZNHIT2, AMD1, FAM204A, MRPL49, TIMP1, YIPF7, NUCKS1, HLA-B, ZNF117, BTN2A1, ICE2, MAPK10, ISCA2, ZNF559, STK17B, IER2, FZD2, UBE2G1, ZNF85, TRIM25, AHCTF1,
PAK2, CNTD1, CLCN3, TYW1B, RPF2, WDTC1, FEZF1, MRPS18A, RLIM, AIMP1, ZNF776, GTF2H3, AHNAK, C1D, MAVS, CTF1, NOP10, DOC2A, KRT19, HCCS, TRIM15, SYN3, GPR35, MXD4, SP110,
CCDC91, CDK11A, ZCWPW1, ZFAND4, ODAD4, MPC1, TFCP2, HEMK2, COQ5, BOP1, VGF, ABHD2, ACAT1, RNF5, GRAMD2B, CLSPN, RPS17, UVRAG, RPL5, HLA-A, EXOC1, TMEM102, ASMTL, ZSWIM4, UBAC1,
APOBEC3B, WDPCP, MED16, HYPK, SCLY, ZNF563, CELSR3, PRPF38A, CELF1, HERC3, STX12, VAMP3, NUFIP2, METTL18, WDR81, LRRC75B, POMT1, SYMPK, SHCBP1, KEAP1, IQCB1, NDUFAF3, TMED7, PEG3, SPATC1L,
RNF145, SCUBE1, FMNL3, HAMP, ELK4, SAT1, CNIH4, NR1H3, MYNN, MRPS30, RPS6KL1, KIAA1586, DUSP6, JUP, MSL3, ATP6V1G2, SYNE1, PIP4K2B, XPO7, SKIDA1, PSMC2, EIF3G, PEX16, VKORC1, METAP2,
CARNMT1, NLGN2, SERPINH1, RASL11A, TMEM128, SERPINE2, CPEB4, MED4, PLAC8, S100A16, MYO1E, EME1, RNF138, MRTO4, LRRC9, MBNL2, SSTR5, PSMA6, SLC43A1, ADHFE1, BBS7, PCGF2, ZZZ3, PRRT1, CFAP126,
KCTD10, AFG1L, SLC16A10, USP2, TMX1, LAMTOR2, GSS, TMEM125, DENND4B, PPP2R5B, RPL27, EDEM3, SNRNP48, KANSL2, RLIG1, FOXO1, UBR5, ZSCAN9, DGKD, MAPK9, ATRX, ING3, CHD3, TBC1D32, HDAC11,
HACL2, CEP152, ZNF8, ZC3H6, DEPDC1B, IPO11, DLX4, PDCD11, ZSWIM1, SRSF9, SP8, H2AZ2, ESYT2, TRIM8, RPS29, ACTN3, MYDGF, FBXO45, SNAPC5, TRMU, C4orf33, P3H1, IGFLR1, KRAS, POLE,
SPG21, SEPTIN1, SELENOT, H2AC11, EFHB, ABCA7, PRPF6, VAMP1, SLC35B1, POLD4, EEFSEC, DGCR2, CDCA2, VAV3, GRPEL1, WIPI1, AKAP8, PRC1, ZNF66, IL1RAP, TBC1D13, ATF7IP, KMT5C, RUMY1, VDAC3,
TCOF1, NDUFAF5, PIP4P1, WDR4, PSMA4, TFG, METTL27, USP21, ZNF622, LYPLA2, RRAGB, BAIAP3, CBR1, AFTPH, TATDN2, DBP, ERCC3, ZNF597, SPRY1, ZNF48, HSPD1, CDCA3, NRBF2, RBM12, SLC25A21,
BBS12, ESF1, BRME1, MAN2B2, XYLB, YPEL5, ZNF417, LLGL2, CEP135, PDCL, KLF7, GOLGA4, SLC2A3, SSX1, ECHDC1, TSLIG2, POGLUT1, DCUN1D5, LRFN4, IFT70A, QDPR, PRKRA, NDUFB4, PKP4, ZDHHC3,
PCSK9, C1orf74, SLC67A2, CYSRT1, ZNF490, IDH3B, MTURN, PTRH1, TTF2, HDIP1, ZYG11A, HEXIM1, CMTR1, AK6, COQ10B, PAPSS1, EIF2AK3, MCM2, PLA2G15, CDK2AP2, PTPRS, SEC63, CGRRF1, WASHC2C, ZNF431,
POM121C, SUPT6H, KIF20A, PHF13, CDC23, SERPINA6, NUTM1, CAPSL, H2BC15, BAIAP2L2, TBP, FLACC1, TMEM106B, BMAL1, RPS3A, NUDCD1, BMP8A, CENPO, DDX39A, BCAT2, ZNRD2, GLIPR1L2, TARS1, EHD4, ENKUR,
PAN2, MPHOSPH6, DIAPH3, POU3F1, RIOX2, PSTK, PGAP2, GPHN, C11orf71, MRPL13, SCAMP2, MTMR4, RUMY2, OSGEP, RPUSD1, KIFAP3, BLCAP, FMR1, FAM149B1, SF1, ZNHIT3, HAUS5, SAMD13, E2F8, IMPA2,
CENPT, EPB41, SETDB1, RALGAPA1, UPK3B, PGM3, RFESD, TBCB, PRMT3, TTC38, TM2D3, MSH3, TDRD3, RMND5A, TFDP2, CDK1, CCDC30, KPNB1, LYPD6, FDPS, CCDC191, TBC1D22B, SHMT1, VSNL1, RBM5,
NDUFAF2, GAS2L3, CNDP2, TRAF7, INTS12, SLC27A3, GPT2, MAF, LETM1, ZFC3H1, CHTF18, LRRIQ1, YTHDC1, PPP2R3C, VPS37C, C11orf98, MRPS25, INTU, CCZ1B, H2AC14, EHD2, POU3F2, WDR27, BTRC, RPS6KA5,
FANCC, PSPH, CDC6, FUS, HSD17B12, UBTD2, PUS7L, ZNF703, RSPH1, DNLZ, CHSY1, BRAP, NANOS1, MGAT4A, NPHP4, HOXB7, DHX38, CES2, CAAP1, METTL8, FAM193B, PRKD2, UCP2, MTHFS, MCCC2,
PRKAR1A, JOSD2, COL23A1, SPPL3, ARRDC2, CLN3, USP1, LENG1, ATAT1, AGPAT3, PRKAB2, DNAH2, HNRNPK, NDUFS4, NDEL1, RBM48, AKAP9, JAG1, UQCC1, PPP1R13B, LRRC37A3, SPACA5, GDAP2, MRPL51, APPBP2,
RFX5, WSB2, FBXO16, MCCC1, ARHGDIA, UBE2Z, CLDN16, RTF1, ZNF554, THUMPD3, CNOT3, LTA4H, CCDC34, GAN, GLB1L, SLC2A1, MAGI3, PRPSAP1, PPP2R5C, DDB1, DST, WRAP53, LRRC23, ZNF674, CRY1,
TRAPPC11, ZNF740, LACC1, CNEP1R1, SLC71A1, DSE, TRIM59, RRAGD, CYP46A1, TTLL11, SAR1A, COPS2, OXSM, ZNF367, NFKBIB, SNAP23, UGGT1, NARS1, VPS50, LMBR1, ERI2, ZNF143, JMJD8, TOP2B, RBMX,
ZNF669, ZC3H11A, FHOD1, CPD, THOC1, FBXO33, IFI27L1, SALL1, GALE, TINF2, ALKBH3, ZNF764, G3BP2, STMN4, MEAK7, COIL, FASTKD4, PBRM1, MRPS33, CDC14A, CCNJ, PDAP1, SFXN3, AP4M1, TUBD1,
REPS2, CNOT6, SEC14L5, NELFE, TBCC, TCP1, LRRC41, CRIPT, TMBIM4, ZRANB3, C19orf73, DBI, IQGAP3, PTCD2, GSK3B, MED24, CHCHD6, VPS26C, ZNF765, MGRN1, METTL2A, TFE3, DERL1, CEP131, RNF149,
HILPDA, JMJD6, SLC35D1, CHD2, DRAP1, ZNF468, AKAP8L, ZNF675, PPP1R12B, MRPL35, ISCU, CATSPERG, KLHL27, SND1, BRMS1, PPIH, MRFAP1, POMT2, CLPTM1L, GOLPH3L, ZBTB26, RPL35A, ZNF875, PARP6, CUL9,
ZNF581, RPS24, PRPSAP2, FUCA1, NDUFS1, TMEM167A, CYFIP1, MICAL3, ATAD3C, SRP68, CSNK1D, ZNF223, PIK3C2A, ADAMTS4, PEX19, SKA2, RTEL1-TNFRSF6B, FAM117A, CC2D1A, ITGAE, TCEANC, NTAN1, GRK1, CLIC1, MANBAL,
GIT2, B9D2, SNX32, TMEM220, MIER2, MTERF2, ROGDI, PDCD7, ST6GALNAC6, KARS1, COL5A1, CTSB, LPCAT3, PAXBP1, TMEM170A, PYM1, RNF13, KLHL9, CCDC57, ATG4A, RPF1, PDIA3, CENPM, INO80C, TSNAX-DISC1,
TRIM4, RNF40, RPL8, P3H3, C1orf174, AP3D1, UACA, DLX6, ATG7, NPRL2, PCCA, ZNF526, CDC14B, GAR1, MINDY2, PAK1IP1, ZMYM5, POLD3, SIGMAR1, TMEM126B, JARID2, PCNX3, MAPRE2, TUBB4B, TCP11L2,
MBD1, ARVCF, UTP20, ADAR, ANKRD12, ALB, STARD8, NFYB, CTNS, NRARP, RAB10, LAMC2, WRNIP1, RPS19, ADNP2, TUT1, RRP9, PHOSPHO2, PBK, ARL2, SAT2, MRPS31, KIAA0586, TRAPPC2, GPSM3,
MRPL9, PLCB2, ASB9, SLCO4A1, SCAP, DNAJC16, BBX, NDUFAF6, CCNC, SLC45A4, FLT3LG, MAT2B, PNN, MTIF2, PABIR1, ZNF284, GTF3C6, PKP3, PHF8, ASH2L, MANF, NOB1, CEP128, TUBA1C, GNS,
TMEM179, CHRNA7, SPDL1, PEX10, SDK1, AXDND1, BCAR3, SWT1, TMEM67, LIN7C, NSFL1C, RSPRY1, PTCD3, TOMM70, SLC23A2, HNRNPC, ZNF701, ATP5F1A, RSBN1, MED9, CTTNBP2NL, IL21R, USP4, SUPV3L1, RNF44,
TUBGCP2, SPATA6L, PTPN18, PHKB, RBM41, PWP1, TMEM242, HIBCH, MIF, ALDH6A1, UBE3B, ATP5PB, RBM4, SELENOI, WASHC2A, MGME1, SGSM3, ACOT9, RGS2, MORF4L1, PTGES3, NAA40, PTRHD1, ZNF844, MBIP,
MPRIP, KLHL29, NFRKB, CRY2, E2F7, ECE1, FAM135A, SPAG9, ATP2A2, LAS1L, CLK4, OSR2, PCNA, KLRG2, DAZAP2, TK2, LSM14A, ZIK1, H2AC20, DHX34, PSMD7, ZNF76, LONRF1, VPS72, ERCC1,
POLR2B, GIGYF2, NR6A1, RIPK2, SFPQ, TXNDC11, RHOA, SUGCT, NDUFA13, HECTD4, CCDC15, TRMO, ZNF574, PIKFYVE, ZNF107, MEF2B, SLC25A10, XPO6, SH2B3, ARL6IP1, ATP13A4, DCUN1D4, UHMK1, PRDM11, COX7B,
TSPAN15, DTL, TDP1, ATP6V1H, NDE1, HEY1, ST3GAL2, DERL2, CDC25C, AOPEP, MOB1A, RCL1, API5, KIAA0753, SLC9B1, LMCD1, STX10, AUNIP, ZNF747, CWC25, RPS4Y1, PDCD4, MYL5, TNRC6B, ICE1,
INTS11, SLC35A5, NOPCHAP1, PYCR3, P2RX7, ATXN2L, PGK1, OCIAD1, ZNF556, EOLA2, HEY2, DDB2, EPM2A, CNNM2, PIN4, SPTY2D1, GVQW3, CFAP61, ORC4, VMP1, ZBTB3, ZNF473, SMCR8, IPO5, PSMD8,
EIF2AK4, NOTCH3, EMX1, NAPA, SLFN5, PIWIL4, SH3YL1, SMIM7, UBA52, LARS1, FOXD1, RIMKLA, CLHC1, POLK, PHF20L1, XKR9, CAST, RBM8A, IGFBPL1, PDCD10, ID2, TCIRG1, TRIP10, KIF1B, NOL9,
SH3BP2, THEM4, SLC25A11, YJU2, NABP2, USP8, CIB1, GDAP1, PPP6C, SYT7, FNIP1, QTGAL, MOB4, PFDN6, IRAK4, SLC52A2, GREB1, SMNDC1, KIF21A, TAF3, SLC4A2, ARL15, UBR4, PSKH1, NDUFAF1,
RALGPS1, RNF4, WDR43, LAMP2, RPS27, RPL4, TUT7, MIR9-1HG, SWI5, DNAI3, MAPK14, CDK19, PPA2, MARCHF5, CENPF, MED17, COMMD10, ARFIP1, FANCE, ADGRB3, MCRS1, H2AC7, SRM, ANKS1A, OPRM1,
ZC3H13, FAM91A1, ATP5MK, CDH15, CTPS1, AEN, ROBO3, EPHA10, ACTG1, RAD52, PRH1, PWWP3A, PRR11, TMEM230, TAF1B, NADK2, PIGW, MAP1LC3B, RPL15, RNF141, UBA3, IMPDH2, MRPS15, TMEM138, PMM2,
VMAC, SLC9A6, C1orf50, CEP41, BFSP1, SNX11, CNTROB, ASXL1, SKIC8, LRRC46, ZMAT2, SPRTN, CFL1, SLC25A1, JAK2, INTS14, RASL11B, SIDT2, PALB2, IFT122, RAB11FIP3, CEP20, MED26, FAAP24, IFT70B,
NID2, B3GALT6, STARD13, SLC11A2, EPC2, ERCC5, LIAS, HSP90AA1, CMC4, APOL2, TSLIG3A, VMA22, PAM16, CDK18, COQ8B, AMPD2, ANXA9, PDHB, CD36, COA5, TUBB3, BCL2L2, UBE2N, PIGG, SYVN1,
REXO4, PDE4A, RNF39, CUX1, CALR, WDFY2, TSR3, RCN2, ACP2, CCDC150, GPATCH8, ATP6V0A1, SLC35A1, C6orf120, MICB, TSLIG3B, PGBD4, F11R, DLGAP4, CNBD2, PDE11A, GPR6, PBXIP1, RPS16, LEMD1,
PRLHR, UBE3D, FSAF1, SRD5A1, GBA1, NFS1, SLCO4C1, GDI2, ZMYM2, EIF2AK1, FHIP1B, ZFAND1, METTL3, VEGFA, EPC1, METTL5, BMF, PDXDC1, ARMH3, WDR89, CIT, PPP1CB, FAM174C, MYH9, MRPL2,
MRPL39, UCKL1, TMA16, TM7SF2, ZNF785, TELO2, COMMD4, VPS35L, NFKBIL1, DHTKD1, NAGA, GPX4, MEI1, SMUG1, CBFA2T2, SAP130, PARPBP, QRICH1, SEZ6, NDUFA2, ZFP90, OR2I1, UBE4B, EEPD1, FNDC3A,
C9orf78, FBXO38, TMEM259, IFFO2, FGFR2, SH2B1, SSR3, MSH2, AP5M1, ARL5A, WBP2, TRIM11, NPC1, JSRP1, TMEM238, DCXR, TGOLN2, SF3B5, PNKP, RPUSD3, CIAO2B, ARL4A, DDX25, RPS19BP1, NRDC,
KLF11, SLC25A37, WDR87, AP3B2, ARHGEF39, ROCK2, MAK, AP2A1, SSNA1, SLC39A1, SPAG16, F10, POLA2, EP400P1, RRAS, AIFM1, CYP4F2, KBTBD7, TP53, LARP1, ENO3, FBXO30, LRRC59, BRPF1, ZC2HC1A,
KAT7, ELK1, LSM5, TMEM41A, GOLPH3, TALDO1, IPO4, CLINT1, HMGN3, MCM8, NVL, SNN, NME6, TRIM68, WDR62, NECAP2, NEURL2, SLC35B3, DNAJA3, ALDH3A2, GPR137C, ESYT1, ARAF, RAB7A, MAGI1,
C2CD3, XPC, SNRNP70, AURKA, C2orf72, AFF4, ARMH4, ARID3B, ZFAT, AGPAT1, SCLT1, TULP3, EIF2B1, TROAP, STMP1, RPL13A, SNIP1, CACNB3, MUS81, APRT, NUBP2, GOT2, SPTSSA, NOD1, UBXN7,
ASNSD1, C12orf57, IQGAP2, DENR, HSPA14, RAB8B, NAF1, ATF5, MRPL44, PGS1, DRC3, SRA1, OXSR1, SP2, AFAP1, PSMA3, SH2D3A, TMEM135, NEDD4L, CAPN15, FAM133B, PPEF1, CCDC174, TMEM147, PPM1K,
TPCN2, TBCK, ELP6, ZNF503, GOPC, MOCS1, ANKS4B, AP4B1, GET4, NADK, SEC22A, KDM5B, CERT1, H2BC3, NAA10, HTR5A, ZNF10, PHF20, FARSA, FASN, ARHGAP1, AMOT, CASP9, CTXN2, TESK2,
MRPL53, MRPL38, AARSD1, ARHGAP18, MYH10, TLDC2, RBM17, DPAGT1, SBNO2, SNX29, NUDT16, TMEM160, LAD1, HSD17B7, GPR161, TMEM216, MEA1, RPS12, ID3, EPHB3, PIH1D2, TRPC7, SPTBN4, TIMM29, MARVELD1,
USP30, MRPL30, PGD, SEPTIN2, BRPF3, BTG2, FKBPL, MRPL28, PAF1, ZMYND8, CDH3, HAPSTR1, BLVRB, PLA2G6, DARS2, FLII, SAYSD1, B4GAT1, GATC, ACO2, TLCD3B, YARS2, AP1S3, HSD17B11, TAF1A,
ACIN1, DHRS11, ZNF322, PCSK1, HINT3, SNRPG, TBL1XR1, DDX27, ORMDL3, RPGRIP1L, ZKSCAN8, POGK, SPOP, ZDHHC8, SERPINB9, ZNF791, RHBDF1, HENMT1, MLXIP, NME2, ZNF544, NIPSNAP2, CERS6, TMCC2, ABCC8,
ADPRHL1, ZNF92, ARID2, SEL1L2, ZNF548, CENPU, TENT5C, EXOSC1, GLCE, DCP1B, SHMT2, ATP5PF, DPYSL2, PRR4, ZNF543, TSPAN10, AREL1, HNRNPA0, SF3B1, MBTD1, KCNAB2, PINLYP, EEF2KMT, CEP164, WASF1,
DMGDH, DCBLD2, REEP6, SMIM12, ESRP1, C14orf93, GNPTG, SNX19, RPL9, TSPYL1, BBS10, BET1, TENT5B, TMEM60, ILF3, PAK4, BRF2, COPE, KIF21B, TMEM250, MRPL58, CYREN, DYRK2, DHCR24, TPST1,
GPALPP1, PKM, BRMS1L, CCDC126, UFD1, PARP16, ATP13A1, AIG1, FBXO21, ACTR8, LYSMD4, CYB561D2, ZNF383, SNAPC3, PPM1N, INHA, CCL15-CCL14, LACTB2, SMIM13, TSR2, TCTN2, PTK2B, DLL4, ZNF251, PDX1,
ZNF584, EMC7, RPAIN, INTS4, ZNF43, PIN1, C6orf89, ANKFY1, ZNF783, MARS2, EPN3, SIRAL1, EIF3D, HSPA1B, PIM3, KHSRP, NLRX1, HELQ, FDFT1, SNX2, GNMT, PUM3, ADO, NFKBIZ, SPHK2,
DGLUCY, RPS6KB1, TTLL13, UQCRQ, TLCD1, CCDC159, ZNF730, ERLEC1, BLTP2, ITGA2B, PABPC1L, CDCA5, APBB2, HGS, LAP3, LPXN, CDR2, EMD, ATF2, BNIP1, TMEM167B, MATR3, SETD5, GATAD1, DPY19L3,
POGZ, PPP1R10, MYL12A, TRIM56, NCBP3, NDUFS2, ZNF593, WDR7, LHX2, RPL3L, GRID2, SUMF2, MACROD2, ABCB6, STK10, EMC8, KRABD5, ERICH1, NOM1, HNRNPL, LIG1, C5orf34, ERVK3-1, NUDC, MRPS9,
DELE1, EXT1, C11orf68, XPO1, DGCR6L, CDKN2C, SMG5, SMC6, ZC3H12D, NBPF1, HNRNPAB, COG2, PPME1, G6PC3, WFDC3, CHRNB2, ZNF766, C3orf18, ARL17A, SKP2, UBE2D2, FUNDC2, HNRNPA2B1, PURB, CMBL,
MOSPD2, ZNF625-ZNF20, ATG5, TOR1A, GSDMD, GPBP1, CLSTN3, PTPDC1, PRIM1, BUB1B, BTG1, PITX3, FBXL20, IMP4, PROSER3, POLR3A, APOE, KIZ, PHYHIP, BCKDHB, PEF1, SLC68A1, GDE1, AP3M1, NDUFV3,
SHC1, DACH2, MPHOSPH10, MAPK8IP2, ZNF37A, E4F1, UBXN8, CCND2, ZNF461, BAP1, FBXW7, TRIM2, CHCHD5, MBD6, PRNP, ZDHHC4, GHDC, SEC24C, WWOX, IRF1, ADK, SFXN5, MDN1, THAP3, DHRS7,
SRCAP, BMPR2, TMEM129, SLC38A2, LSR, ZNF763, ZFP30, GMFG, HYCC1, HSPA9, MRPL4, USP31, DERL3, ZNF324B, ULK4, DZIP3, PNPLA6, SULT6B1, STRIP2, VPS18, ADAT1, PDIK1L, C1orf210, GCC1, NOLC1,
CCND3, SEMA6C, PCBP2, MRPL10, SFSWAP, RPS15, DACT3, ZNF256, RPS28, NOSIP, GAK, INTS6, RMDN1, SMARCA2, PACSIN2, DESI1, GPR155, C5orf24, AKAP5, PGLYRP2, MEIS1, SOCS5, ACD, UBE2D4, ZNF599,
PTMA, RNF7, DNAJC3, HSD17B8, POM121, COA7, ACYP2, KIF20B, DMWD, BICDL1, COX6B1, ZNF254, KDM5A, NCBP2, HECTD3, BET1L, STIM1, JUNB, MYL11, CNPY2, PCNT, PSMD5, SEZ6L2, ZNF281, ABHD17B,
MIEN1, PIERCE1, TSFM, CCDC148, RPL6, TAF8, MGST1, ST3GAL1, RAMAC, MAF1, GLUL, COPRS, TAF11, ATP5F1B, ACOT2, BSCL2, DNAJC24, KIAA0319L, SLC30A6, KIAA1328, APOH, AHCYL1, CCNDBP1, IFFO1, KLHDC4,
FUT5, ARHGAP5, CERS2, NAA50, CAND1, ARF3, DHPS, ZNF576, ZFAND6, VIPR1, CCDC186, FGG, EIF2B3, SLC25A26, ARLN, HSPA13, ASNS, ZNF121, PANK2, CREB3L2, OGG1, PNO1, N4BP1, RNF14, GMNN
